Organism: Danio rerio
Source: Gene Ontology annotations
Aspect: molecular function
Evidence codes: IEA electronic annotation

Genes annotated directly (1):
- aass (aminoadipate-semialdehyde synthase): enables, IEA

GO term: saccharopine dehydrogenase (NADP+, L-lysine-forming) activity
Catalysis of the reaction: L-saccharopine + H2O + NADP+ = 2-oxoglutarate + L-lysine + H+ + NADPH.
Identifier: GO:0047130
Parent terms: is a saccharopine dehydrogenase activity
